# ZFP64 (ZFP64 zinc finger protein)

Organism: Homo sapiens
Source: ChEA3, ARCHS4 co-expression library
Content: the 300 genes whose expression follows the factor's most closely across public RNA-seq samples

Co-expressed genes (300):
DFFB, GOLGA8O, ZNF713, ZNF674, ZBTB8B, CATIP, TCF23, AMD1P4, CA5A, CATSPERG, OR7D2, ZNF774, ZNF793, TMEM105, AP4S1, HCAR1, RHBG, PRR19, PICALM, ADGRD2, TPTE2P2, ZNF891, TLN1, NPFFR1, BCAS4,
ZNF556, ISY1-RAB43, TLCD2, FAM221A, LINC02210, CHAF1B, MRPS17P1, GTF2IRD2, ZNF8, PKD1L2, CHMP4B, ATXN7L3, PPP3R1, OLA1P3, ZNF716, TMEM266, KIR3DX1, TFAP4, NUGGC, ACTR2, PPP1R9B, FAM227A, EHBP1L1, MORN3, FOXL2NB,
PAAF1, LHFPL5, ZNF850, TSLIG3C, KLF13, MOGAT3, ZNF665, KIF6, ZNF99, CHRNB4, RNFT2, ZNF70, PCDHGA8, OLA1P2, PPP5D1P, ZBTB8A, TRIM73, EFCAB3, P2RX5-TAX1BP3, CYP27C1, ATP1A4, ZNF382, NUCB1, EFCAB12, SCLY,
SLC52A1, GTF2IP7, IZUMO2, DNAJB2, STPG1, ABHD1, LAMP1, PSPN, MTPN, PDCD6IPP2, PDE11A, SH3BP5L, SIRPA, PROSER3, CNR2, INSL6, TLE5, ZBTB3, RPL21P122, MCF2L2, SETDB1, HINFP, CRPPA, PCDHB1, ACTG1P9,
MINK1, SPATA6L, OTUD6A, STMND1, HYKK, PCDHA4, WTIP, SLC14A2, PBX2, SPIRE2, NFE2L1, TMEM213, ZDHHC24, CFAP92, NMTRS-TGA3-1, IGHD1-1, IGHD1-14, IGHD1-20, IGHD1-26, IGHD1-7, IGHD1OR15-1A, IGHD1OR15-1B, IGHD2-21, IGHD4-11, IGHD4-17,
IGHD4-23, IGHD4-4, IGHD4OR15-4A, IGHD4OR15-4B, IGHD5-12, IGHD5-18, IGHD5-24, IGHD5-5, IGHD5OR15-5A, IGHD5OR15-5B, IGHD6-13, IGHD6-19, IGHD6-25, IGHD6-6, IGHD7-27, IGHVIII-22-2, TRBD1, TRDD1, TRDD2, TRDD3, TRIM60P10Y, ELOCP4, OPA3, FBXW10, KCTD19,
GRK2, NXNL2, IGHD3OR15-3A, IGHD3OR15-3B, TSPY21P, KRTAP5-14P, ELOCP13, ZNF385C, DBF4B, F2RL3, POLN, YWHAEP2, HNRNPUL2, IGHD2OR15-2A, IGHD2OR15-2B, MTND3P3, ZNF829, ANXA6, SLC26A8, CCDC122, ZNF19, TSPY16P, GLB1L3, NOP9, PDZD7,
ARAP1, KLC3, GNB1, ZNF835, NCMAP, SLC30A2, HTN1, ZNF500, ACOT11, CDC50A, TSPAN10, ZNF785, ELOCP9, WDTC1, SUN2, TMC7, PPP1R12C, LRRC57, ZDHHC15, TCTN2, ZNF843, RDH13, CDY8P, RPAIN, MTFMT,
TERB1, PLEKHD1, PLEKHM2, ZBTB7B, BCL2L2, TMEM78, SKA1, GALR1, NMNAT1, HUNK, WDR1, EFCAB6, PCDHA9, PCDHGA6, CCDC150, MTND3P20, RBM22P2, TMEM192, CHRNA7, MYCBPAP, DNAJC5, LRRC74B, INO80C, PTGR2, ACBD7,
WDR73, APH1A, MPLKIP, WFDC1, BNIP3P37, MPV17L, GNAI2, ABCB9, IGF2R, DRAXIN, PXMP4, RAPGEF1, CPT1C, CEP89, PDE4C, GLYR1, DMC1, LRRD1, ARF3, KHNYN, ZNF506, ARHGEF11, MTND2P12, ZNF554, CCDC142,
EFCAB11, CERS5, SH2D3A, ADD1, ZNF726, GPR82, SLC6A6, FAAP24, IFT22, CEACAM22P, SLC1A6, CCDC38, GJC1, ANOS2P, UPF1, MCL1, RXRA, SBNO2, USHBP1, SFXN2, ARHGEF2, MTND4P30, ZNHIT3, STAT6, NR1I3,
XPNPEP3, NIM1K, HSCB, LRRC36, POTEH, CA6, SLC25A21, DAND5, SPC24, ZNF620, ATP8B3, ZNF320, CLN3, SNRNP35, LRP10, MAPKAPK2, IGKV2D-36, CCNB3P1, CFAP69, CCDC30, ZNF969P, ACOXL, FER1L5, CATSPERB, ZNF677
